altered integrin mediated signaling pathway
Mus musculus, Rat Genome Database Pathway Ontology annotations

An integrin signaling pathway that deviates from what its normal course should be. Aberrant integrin signaling pathway, alone or in combination with other pathways underlies various diseases. An example is hypertrophic cardiomyopathy that involves integrins and the synergy between integrins and growth factors. Aberrant integrin signaling has also been correlated with tumor progression in several cancers.

Identifier: PW:0000295
Parent terms: is a integrin mediated signaling pathway; is a altered cell adhesion signaling pathway
Evidence codes: IMP mutant phenotype; ISO sequence orthology

Genes annotated directly (6):
- Itga4 (integrin alpha 4): ISO PMID:18772397
- Itga8 (integrin alpha 8): IMP PMID:9054500
- Itga9 (integrin alpha 9): ISO PMID:18772397
- Itga1 (integrin alpha 1): ISO PMID:10536667
- Itga11 (integrin alpha 11): ISO PMID:18772397
- Ilk (integrin linked kinase): ISO PMID:18772397
